SMAD3 (SMAD family member 3)
Homo sapiens, ChEA3 tissue library, skin

Content: genes co-expressed with the factor in samples of this tissue

Co-expressed genes (300):
CCN1, BCL9L, AMOTL2, EXT1, MYOF, AFAP1, SLC16A3, IRS1, ACTN1, CSNK1D, CITED2, TNFRSF1A, BCAR1, RUNX1, PDLIM7, HIC1, OSMR, TRIO, SYNJ2, CSF1, ATP8B1, PPP1R18, MYH9, FOXL1, TBX3,
EHD2, ZYX, ECE1, ACTN4, LASP1, BCAR3, SPEG, ARHGAP23, ELF4, MYO1C, ATN1, MT-ND5, FOSL1, PRKACA, CTIF, ANKRD52, CNTNAP1, FSCN2, TGFB1I1, CUEDC1, SSTR1, KIRREL1, MRTFA, SSH1, SPOCD1,
LOXL2, GLIS2, ARHGEF17, SMAD7, CDC42EP4, MPRIP, RAB11FIP5, FAM20C, TMEM184B, CANT1, CDC42EP1, SRC, ZC3H7B, FAM120A, CCBE1, NUMBL, NDST1, TRIM8, PACS1, LMO7, FLNA, MTCL1, LOXL1, TRIOBP, PXDN,
CCDC71L, GNAI2, CACNA1C, NCOR2, TNRC18, YBX1P4, TGFB1, EHD1, SAPCD2P3, PCDHGB5, ERGIC1, SEC14L1, ANXA11, AC008522.1, VASN, PLXNB2, A4GALT, PIEZO1, MTCL2, MAPKAPK2, MED15, CAPN2, KRT7, ARHGAP17, RIN3,
ZHX3, OAF, MICAL2, RP11-253M7.3, ABL1, ZFAND3, ANKRD11, RP11-192H23.4, GBF1, ARHGEF2, UBE2Z, TPM4, ZNF865, MRC2, GGTLC4P, MIDN, ZBTB12BP, DCLK2, SEC16A, RAI1, SRCAP, CTD-2228K2.1, G6PD, TRAM2, NRG1,
DRAP1, CAVIN1, GNA12, RP11-989E6.13, GJD3, AHRR, RIPOR1, RBPMS2P1, NR2F2, PPP1R26P1, BCL3, EPAS1, MARCKSL1P1, MLLT1, MTSS2, CD248, ABCC1, KLF7, AMDHD1, MEAK7, AC011999.1, SLC22A20P, CTDSP2, IGFBP4, ATOH8,
DAP, PTPRK, EFEMP2, GPRC5A, RARA, CD151, KCTD10, COL1A1, MAP2K3, PXN, KIF7, MYL9, RUSC2, RP11-690I21.1, TNS2, ADAMTS1, TFE3, TTC7A, RRBP1, CREB3L1, STC2, SERPINH1, CNOT3, PNPLA2, SDC4,
JPH2, PATL1, PEAR1, CEMIP, GPR17, FMN2, DMWD, PITPNM1, ID1, KANK2, RP11-1J11.1, ALDH3B1, RAVER1, SHROOM3, EPHA2, SLC39A13, LAMC1, MTND4P12, MAP4, POFUT2, TMEM214, CCDC85B, HDAC7, LMOD1, PTX3,
FBXL14, DENND3, DMPK, NFIC, GALNT2, QSOX1, XPO6, RELA, LTBP3, TUBB3P2, ATP2A2, TLN1, SAMD11P1, GATA6, ATXN2L, TIPARP, CXCL6, MYADM, CYB5R3, SYDE1, PROB1, SORBS3, MBOAT7, RBMS2, CIZ1,
TWIST2, B3GNT9, TMPRSS9, ITGA5, TOR4A, HMGA2, TYRO3P, SYNPO, BRD4, COTL1, RP11-395C17.1, CMTM1, ZNF319, SH3PXD2A, DLGAP4, PARVA, RELB, CHPF2, CREB3L2, LIMK1, PLCD3, CXCL1, P4HB, DFFBP1, ADGRA2,
GREM1, SLFNL1, MAP3K12, TEAD3, RP11-1166P10.1, CRTC2, PML, JDP2, RPTOR, INF2, TNIP1, PCNX3, ACTG1P3, HGS, EMILIN1, TRIP10, ATP6V0CP3, FRMD6, AC090094.1, FLNC, HSPG2, NFATC4, CLIP2, SCAF1, TNFAIP3,
HEG1, RAB5C, TP53TG5, ADAMTSL1, TPCN1, DLST, NFKB1, POM121C, DCAF7, RP11-576N17.3, SIPA1L1, CTC-281F24.5, ENG, PEA15, CTB-75G16.1, MAP7D1, TMEM132A, STING1, BEND3P3, CFB, AP2A1, RP11-603B24.2, TEAD1, CAMTA2, BICRA
